Gene list: Spondyloepimetaphyseal dysplasia, Shohat type ORPHA:93352
Species: Homo sapiens
Database: Enrichr library Orphanet Augmented 2021
Set type: genes associated with a disease
Resource: http://www.orphadata.org/

Genes (101):
- NDUFB7 (NADH:ubiquinone oxidoreductase subunit B7)
- EDF1 (endothelial differentiation related factor 1)
- FDX2 (ferredoxin 2)
- GTF2F1 (general transcription factor IIF subunit 1)
- SLX9 (SLX9 ribosome biogenesis factor)
- STUB1 (STIP1 homology and U-box containing protein 1)
- FKBP2 (FKBP prolyl isomerase 2)
- DNPH1 (2'-deoxynucleoside 5'-phosphate N-hydrolase 1)
- SSNA1 (SS nuclear autoantigen 1)
- AAMP (angio associated migratory cell protein)
- DDRGK1 (DDRGK domain containing 1)
- C8orf82 (chromosome 8 open reading frame 82)
- MIF (macrophage migration inhibitory factor)
- YIPF2 (Yip1 domain family member 2)
- TMEM259 (transmembrane protein 259)
- DGCR6L (DiGeorge syndrome critical region gene 6 like)
- NFKBIL1 (NFKB inhibitor like 1)
- TMEM141 (transmembrane protein 141)
- RNF187 (ring finger protein 187)
- HACL2 (2-hydroxyacyl-CoA lyase 2)
- COMTD1 (catechol-O-methyltransferase domain containing 1)
- METTL26 (methyltransferase like 26)
- GPS1 (G protein pathway suppressor 1)
- LMAN2 (lectin, mannose binding 2)
- RNF126 (ring finger protein 126)
- CHID1 (chitinase domain containing 1)
- COPE (coat protein complex I subunit epsilon)
- CYC1 (cytochrome c1)
- CLTB (clathrin light chain B)
- TSR3 (TSR3 ribosome maturation factor)
- ADRM1 (ADRM1 26S proteasome ubiquitin receptor)
- B3GAT3 (beta-1,3-glucuronyltransferase 3)
- NUDC (nuclear distribution C, dynein complex regulator)
- TMEM115 (transmembrane protein 115)
- DOHH (deoxyhypusine hydroxylase)
- PCYT2 (phosphate cytidylyltransferase 2, ethanolamine)
- ARL6IP4 (ARF like GTPase 6 interacting protein 4)
- NAA10 (N-alpha-acetyltransferase 10, NatA catalytic subunit)
- MRPS26 (mitochondrial ribosomal protein S26)
- GPAA1 (glycosylphosphatidylinositol anchor attachment 1)
- MZT2B (mitotic spindle organizing protein 2B)
- ECI1 (enoyl-CoA delta isomerase 1)
- TPRN (taperin)
- ANTKMT (adenine nucleotide translocase lysine methyltransferase)
- LONP1 (lon peptidase 1, mitochondrial)
- RFNG (RFNG O-fucosylpeptide 3-beta-N-acetylglucosaminyltransferase)
- PEX14 (peroxisomal biogenesis factor 14)
- GADD45GIP1 (GADD45G interacting protein 1)
- HRAS (HRas proto-oncogene, GTPase)
- TUFM (Tu translation elongation factor, mitochondrial)
- ENTPD6 (ectonucleoside triphosphate diphosphohydrolase 6)
- TMEM161A (transmembrane protein 161A)
- ECSIT (ECSIT signaling integrator)
- GPX4 (glutathione peroxidase 4)
- NDUFV1 (NADH:ubiquinone oxidoreductase core subunit V1)
- TMUB1 (transmembrane and ubiquitin like domain containing 1)
- TMEM205 (transmembrane protein 205)
- PHPT1 (phosphohistidine phosphatase 1)
- DUS1L (dihydrouridine synthase 1 like)
- FLYWCH2 (FLYWCH family member 2)
- ABHD12 (abhydrolase domain containing 12, lysophospholipase)
- SCYL1 (SCY1 like pseudokinase 1)
- MRPL41 (mitochondrial ribosomal protein L41)
- DDX54 (DEAD-box helicase 54)
- SLC25A1 (solute carrier family 25 member 1)
- SDF4 (stromal cell derived factor 4)
- HSPBP1 (HSPA (Hsp70) binding protein 1)
- DCXR (dicarbonyl and L-xylulose reductase)
- SART1 (spliceosome associated factor 1, recruiter of U4/U6.U5 tri-snRNP)
- MRPL38 (mitochondrial ribosomal protein L38)
- TRMT61A (tRNA methyltransferase 61A)
- SGTA (small glutamine rich tetratricopeptide repeat co-chaperone alpha)
- CISD3 (CDGSH iron sulfur domain 3)
- RBM42 (RNA binding motif protein 42)
- MRPL12 (mitochondrial ribosomal protein L12)
- FAM50A (family with sequence similarity 50 member A)
- MRPS34 (mitochondrial ribosomal protein S34)
- C1orf35 (chromosome 1 open reading frame 35)
- GTPBP6 (GTP binding protein 6)
- NCLN (nicalin)
- TFPT (TCF3 fusion partner)
- GFER (growth factor, augmenter of liver regeneration)
- TRMT2A (tRNA methyltransferase 2A)
- FBXL15 (F-box and leucine rich repeat protein 15)
- WDR18 (WD repeat domain 18)
- MLST8 (MTOR associated protein MLST8)
- CCDC124 (coiled-coil domain containing 124)
- POLRMT (RNA polymerase mitochondrial)
- CPTP (ceramide-1-phosphate transfer protein)
- MRPL28 (mitochondrial ribosomal protein L28)
- B4GALT7 (beta-1,4-galactosyltransferase 7)
- AURKAIP1 (aurora kinase A interacting protein 1)
- THAP4 (THAP domain containing 4)
- FAM174C (family with sequence similarity 174 member C)
- NDUFA13 (NADH:ubiquinone oxidoreductase subunit A13)
- PRPF31 (pre-mRNA processing factor 31)
- PTGES2 (prostaglandin E synthase 2)
- CDC37 (cell division cycle 37, HSP90 cochaperone)
- YIF1A (Yip1 interacting factor homolog A, membrane trafficking protein)
- TIMM13 (translocase of inner mitochondrial membrane 13)
- SLC33A2 (solute carrier family 33 member 2)
